# Congenital Disorder Of Glycosylation

Organism: Homo sapiens
Source: Harmonizome dataset DisGeNET Gene-Disease Associations
Set type: disease
Association: gene-disease associations curated from genetic association studies
Measurement: genetic association by data aggregation from genome-wide association and other genetic association studies

A carbohydrate metabolic disorder that involves deficient or defective glycosylation of a variety of tissue proteins and/or lipids. (Human Disease Ontology, DOID_5212)

Genes (31):
- SLC39A8 (solute carrier family 39 member 8)
- ESR1 (estrogen receptor 1)
- MPDU1 (mannose-P-dolichol utilization defect 1)
- MOGS (mannosyl-oligosaccharide glucosidase)
- NUS1 (NUS1 dehydrodolichyl diphosphate synthase subunit)
- DOLK (dolichol kinase)
- PMM2 (phosphomannomutase 2)
- COG1 (component of oligomeric golgi complex 1)
- COG4 (component of oligomeric golgi complex 4)
- COG6 (component of oligomeric golgi complex 6)
- FUT8 (fucosyltransferase 8)
- ALG2 (ALG2 alpha-1,3/1,6-mannosyltransferase)
- MAN1B1 (mannosidase alpha class 1B member 1)
- DPM3 (dolichyl-phosphate mannosyltransferase subunit 3, regulatory)
- SLC35A2 (solute carrier family 35 member A2)
- SLC35A1 (solute carrier family 35 member A1)
- COG8 (component of oligomeric golgi complex 8)
- DPM1 (dolichyl-phosphate mannosyltransferase subunit 1, catalytic)
- ALG12 (ALG12 alpha-1,6-mannosyltransferase)
- VMA22 (vacuolar ATPase assembly factor VMA22)
- LRPPRC (leucine rich pentatricopeptide repeat containing)
- ALG11 (ALG11 alpha-1,2-mannosyltransferase)
- IL6ST (interleukin 6 cytokine family signal transducer)
- SLC39A14 (solute carrier family 39 member 14)
- SLC30A10 (solute carrier family 30 member 10)
- DPM2 (dolichyl-phosphate mannosyltransferase subunit 2, regulatory)
- UTP14C (UTP14C small subunit processome component)
- ALG3 (ALG3 alpha-1,3- mannosyltransferase)
- RFT1 (RFT1 glycolipid translocator homolog)
- VMA12 (vacuolar ATPase assembly factor VMA12)
- COG2 (component of oligomeric golgi complex 2)

Link: https://www.disgenet.org/browser/0/1/0/C1832736
